microRNA set: NONHSAG006873
Species: Homo sapiens
Database: miEAA, NPInter mature

microRNAs (8):
hsa-miR-488-3p hsa-miR-200b-5p hsa-miR-200c-3p hsa-miR-379-3p hsa-miR-7-2-3p hsa-miR-3529-5p hsa-miR-429 hsa-miR-186-3p
